Organism: Homo sapiens
Source: Enrichr library TISSUES Experimental 2025
Set type: genes or proteins expressed in a tissue or cell type
Resource: https://tissues.jensenlab.org/Search

Genes (917):
A2M AADACL2 AARS1 ACHE ACMSD ACOT6 ADAD1 ADAM29 ADAMTS14 ADAMTS20 ADAMTSL5 ADGRB1 ADGRB3 ADGRD2 ADGRG3 ADGRG4 ADGRG7 ADIG ADRB2 AFAP1L1 AFF3 AGBL1 AGBL2 AGMO AGPAT4
AGRN AIRE AKR7A3 ALDH1L2 ALDH2 ALG5 ALKAL1 ALKAL2 ALOXE3 AMDHD1 AMTN AMY1A AMY1B AMY1C AMY2B AMZ1 ANHX ANKRD33B ANKRD34B ANKRD7 ANO2 ANPEP ANXA11 ANXA2R AP1G1
AP4E1 APOA5 APOB APOL5 AQP11 ARCN1 ARHGAP19 ARHGAP40 ARHGEF15 ARRDC4 ASB14 ASTL ATP13A2 ATP1B4 ATP2A1 ATP5F1A ATP5PD ATP6V0D2 ATRAID ATXN7L2 B3GALT2 B3GNT9 BAIAP2L2 BARHL1 BDKRB1
BEST2 BFSP2 BHLHA9 BIRC7 BLM BMP3 BORA BPIFB6 BRINP1 BTG1 BUB1 BUB1B C1QL3 C1S C2CD4A C4A C4B CA10 CABP1 CABP5 CACNA1E CACNG1 CACNG5 CALHM3 CANX
CAPN12 CARD14 CARTPT CASP5 CATSPERG CCDC107 CCDC116 CCDC15 CCDC185 CCDC39 CCDC40 CCDC42 CCDC69 CCDC89 CCIN CCL20 CCL23 CCND1 CCNG1 CCNJL CCNL2 CCT4 CCT7 CD244 CDC14A
CDC25A CDC25C CDCA7 CDH9 CDHR4 CDT1 CDYL2 CEACAM5 CECR2 CEL CELSR3 CEMP1 CENPI CEP76 CES5A CFAP263 CFAP299 CFAP65 CFHR1 CFHR3 CHGA CHI3L2 CHP2 CINP CLDN8
CLPSL1 CLRN1 CLRN3 CMTM2 CNBD2 CNPY1 CNTN6 COBLL1 COCH COL19A1 COL20A1 COPB2 COQ4 COX6A1 CPA1 CPB1 CPE CRB2 CRISPLD1 CRLS1 CS CSF2RB CSF3 CTNNA3 CXCR1
CYLC1 CYP24A1 DACH2 DCC DCTN1 DCTN2 DDIT4 DDO DDOST DDX23 DEFB131A DEPDC1B DHH DISC1 DISP1 DISP3 DLX2 DMRT3 DMRTA1 DNAH12 DNAI4 DNAJC3 DNMT3L DPPA2 DQX1
DRC2 DRD1 DSCC1 DSG4 DUSP13A DUSP15 DYNLL2 ECHS1 EFCAB10 EFCAB12 EFCAB3 EFCAB6 EFNA2 EFR3B EHD3 EIF2S3 EIF3CL EIF3G EIF3L EIF4A2 EIF4A3 ELOVL2 EME1 EML6 EMP1
EMX1 EN1 ENHO ENO1 ENOX1 ENTPD2 EPHA7 EPPK1 ERCC6L ERP29 ERVFRD-1 EVC2 EXOC3L4 EXOC7 EYA2 FAM161B FAM187B FAM204A FAM217A FANCB FANCE FAR2 FASLG FAT3 FBL
FBLN5 FBN2 FBRSL1 FBXO25 FFAR4 FGF9 FGFBP2 FITM1 FJX1 FLOT1 FLVCR1 FNDC11 FOXD3 FRAT1 FRMPD2 FSCB FSIP2 FST FTMT FZD10 G6PC2 GABBR1 GABRA4 GABRB1 GAL3ST3
GAPDHS GARS1 GATM GCSAML GDF6 GDI2 GFAP GGN GGT6 GJB5 GLI2 GLIS1 GLT6D1 GLYATL3 GOLGA6L2 GPAT2 GPER1 GPHA2 GPR132 GPR139 GPR3 GPR45 GPR88 GRAPL GRIN2C
GSR GSX1 GTF3A H1-3 H1-6 H2AP HAL HAP1 HARBI1 HCRT HDLBP HEATR9 HEMK2 HEPHL1 HESX1 HEY2 HIGD1A HMGB1 HMX2 HNRNPA1 HNRNPA1L2 HNRNPA2B1 HNRNPH2 HNRNPK HOXA6
HOXB9 HOXC10 HOXC5 HPX HSFX2 HSP90AA1 HSP90B1 HSPA12A HSPA1A HSPA1B HSPA1L HSPA5 HTN1 HTN3 HTR1B HTR1D HYAL4 HYLS1 HYOU1 ICOSLG IER3 IER5L IFNB1 IGF2BP3 IGSF21
IHO1 IKZF2 IL10 IL12A IL12RB2 IL17F IL18R1 IL1RAPL1 IL9R INCA1 INSM1 IP6K2 IQCJ IRS4 IRX6 ITGA8 JPH3 KARS1 KASH5 KAZALD1 KCNA10 KCNG1 KCNJ6 KCNN2 KCNQ3
KCTD8 KHDC1 KHDC3L KIF14 KIF23 KIF6 KLF11 KLF9 KLHL14 KLHL25 KLK12 KNG1 KNL1 KRT1 KRT12 KRT13 KRT16 KRT18 KRT19 KRT2 KRT20 KRT24 KRT28 KRT3 KRT31
KRT33B KRT35 KRT36 KRT37 KRT38 KRT4 KRT5 KRT6A KRT6B KRT6C KRT71 KRT72 KRT75 KRT77 KRT79 KRT84 KRTAP15-1 KRTAP25-1 KRTAP3-3 LAMP5 LBX1 LCN12 LCTL LDHAL6B LDHC
LENEP LEUTX LGALS12 LGI1 LHFPL1 LHFPL7 LHX1 LIPT2 LKAAEAR1 LOC112694756 LOXHD1 LOXL3 LRFN2 LRPAP1 LRRC3B LRRC4B LRRC69 LRRC72 LRRC73 LRRC74B LRRN2 LRRN4 LRRTM3 LTBP4 LTBR
LTK LYG1 LYG2 LYPD1 LYPD6 LYZL4 LZTS1 MAFA MAGEB17 MAGEB5 MANF MAP3K19 MAPK11 MARCHF10 MBD3L2 MBD3L3 MBD3L4 MBD3L5 MBOAT2 MC4R MCCD1 MCHR1 MCRS1 MDH1B MDH2
MEIOC METTL21C METTL24 METTL5 MICB MINAR2 MMP11 MN1 MOB3C MRAP MRPL36 MS4A14 MS4A18 MSTN MT1A MT1F MT1G MT1M MT1X MTTP MXD4 MYB MYCL MYF5 MYF6
MYH1 MYH2 MYH3 MYH8 MYL11 MYO7A MYOG MYRFL NAALAD2 NACA NAP1L5 NCAM2 NCAPH NCBP2L NCKAP5 NDNF NDST4 NDUFB4 NDUFC1 NELL1 NEMP1 NEURL1B NEURL2 NEUROD4 NEUROG2
NHLH1 NINJ1 NKAIN2 NLRP12 NLRP5 NLRP9 NME2 NMU NOBOX NOP58 NPFF NPM1 NPS NPSR1 NR4A1 NRIP3 NRN1L NRROS NT5DC4 NUCB2 NUDC NUDT22 NUMA1 NUP210L NXNL2
ODAD1 OLFML1 OLFML3 OPHN1 OR10D3 OR10Q1 OR10Z1 OR13C3 OR2D3 OR2M4 OR2T11 OR4C3 OR4F3 OR4K1 OR4K15 OR4X2 OR51B2 OR51Q1 OR51T1 OR6K3 OR7C2 ORC6 OTP P2RY4 P4HB
PABPC1L2A PABPC1L2B PAGE3 PALB2 PAPLN PAX9 PCARE PCDH18 PCDHB12 PCED1B PDCD1LG2 PDE11A PDZRN4 PEAK3 PGBD1 PGF PHACTR3 PHF24 PIF1 PIGQ PIH1D2 PIK3CG PIM3 PIMREG PJVK
PKP1 PLA2G2D PLAC8 PLB1 PLK2 PLK5 PLPPR1 PLVAP PM20D1 PNCK PNLDC1 PNLIP PNLIPRP1 PNOC POLD4 POLE2 PPDPFL PPEF1 PPEF2 PPIAL4A PPIB PPP1R3F PPP2R1A PREX2 PRH2
PROX2 PRPH2 PRSS27 PRSS53 PRSS8 PSME2 PTCH2 PTCHD4 PTH2R PTPRD PTPRR PXT1 PYGM QARS1 QRFPR RAET1E RASGRF2 RBMXL2 REG4 RFESD RFPL4A RFPL4AL1 RGN RGPD2 RGS2
RGS9BP RHBDL1 RHOXF1 RIMS2 RIPOR2 RLN3 RNASE11 RNASE8 RNASEK RNF17 RNF222 ROPN1B RORC RPL10A RPL13A RPL19 RPL27 RPL3 RPL5 RPL6 RPL7 RPLP0 RPN1 RPN2 RPS13
RPS16 RPS18 RPS19 RPS5 RPS7 RPSA RRBP1 RSAD2 RSPH10B RTL4 RTN4RL2 RTP3 RTP4 RTP5 RTRAF RUNX1T1 RUVBL2 RXFP3 S100A5 S100Z SACK1D SAMD12 SAMD7 SAXO5 SCARF1
SCGN SCN1A SCN9A SDR42E2 SEC14L5 SEC22C SEC31A SEC61A2 SEL1L SEMA3E SEMA4F SEMA7A SERF1A SERPINB10 SERPINB6 SERPINB9 SF3B2 SGO1 SHE SHF SHISA6 SHISA9 SIGLEC7 SIGLECL1 SIM2
SIVA1 SIX1 SIX4 SKIC2 SLAMF9 SLC1A7 SLC22A16 SLC22A24 SLC25A28 SLC25A39 SLC25A45 SLC30A2 SLC30A3 SLC35F3 SLC39A5 SLC39A9 SLC44A4 SLC4A9 SLC51B SLC6A11 SLC6A5 SLC71A1 SLC7A10 SLX4IP SMCHD1
SMDT1 SMIM14 SMR3B SMTNL1 SOX8 SPANXN4 SPATA12 SPATA13 SPCS2 SPDL1 SPDYC SPMIP10 SPMIP8 SPSB3 SREBF1 SRPRA SRPRB SRRM2 SSMEM1 ST6GALNAC6 STAC2 STAMBPL1 STATH SUN3 SYCE1
SYT9 TAAR1 TAAR5 TAF5 TAFA2 TAS1R1 TBCA TBX3 TCEAL4 TCIM TCP11X2 TDRD1 TDRD10 TDRD12 TERB2 TESPA1 TEX11 TEX13B TEX35 TGIF2LX TGM4 TGM5 THAP2 TIFA TIGD3
TKT TLCD2 TLX3 TM4SF5 TMBIM4 TMC8 TMEM129 TMEM132C TMEM147 TMEM151A TMEM200A TMEM212 TMEM50A TMEM52 TMEM59 TMEM74 TMSB15B TNFRSF11B TNFRSF1A TNFSF14 TNFSF18 TNXB TOMM7 TOPAZ1 TP53AIP1
TPH2 TPI1 TPM3 TPRG1 TPTE TRAIP TRAP1 TRAPPC5 TREML4 TRIM17 TRIM46 TRIM58 TRIM59 TRIM72 TRPC1 TRPM6 TSC22D1 TSNAXIP1 TSPAN32 TSPAN4 TUBA3D TULP4 TUSC3 TWIST1 TXNL4A
UBASH3B UCP1 UCP3 UGT2A3 ULK1 UMAD1 URI1 USP44 UTS2 UTS2B VARS1 VILL VMO1 VRTN VSTM4 WDR45B WDR53 WDR6 WDR83OS WDR86 WDR88 WFDC1 WFDC5 WNT3A XBP1
XKR3 XRCC6 YIPF4 YPEL3 YPEL4 ZBTB37 ZBTB39 ZDHHC15 ZDHHC4 ZFAT ZFP41 ZG16B ZGRF1 ZIK1 ZNF132 ZNF155 ZNF169 ZNF233 ZNF280A ZNF296 ZNF329 ZNF518B ZNF519 ZNF530 ZNF549
ZNF567 ZNF569 ZNF614 ZNF66 ZNF660 ZNF664 ZNF70 ZNF786 ZNF79 ZNF792 ZNF80 ZNF81 ZNF90 ZNRF3 ZP2 ZSCAN20 ZXDA

Gene set: PANCREAS
